# PLX-4720

Organism: Homo sapiens
Source: Harmonizome dataset LINCS KinomeScan Kinase Inhibitor Targets
Set type: small molecule
Association: kinase-small molecule associations by percent inhibition of kinase by small molecule
Measurement: chemical bioactivity

Genes (19):
- SRMS (src-related kinase lacking C-terminal regulatory tyrosine and N-terminal myristylation sites)
- PTK6 (protein tyrosine kinase 6)
- DDR1 (discoidin domain receptor tyrosine kinase 1)
- BLK (BLK proto-oncogene, Src family tyrosine kinase)
- CSF1R (colony stimulating factor 1 receptor)
- CDK8 (cyclin dependent kinase 8)
- SIK1 (salt inducible kinase 1)
- CSK (C-terminal Src kinase)
- RIOK2 (RIO kinase 2)
- LCK (LCK proto-oncogene, Src family tyrosine kinase)
- RAF1 (Raf-1 proto-oncogene, serine/threonine kinase)
- EPHB6 (EPH receptor B6)
- MAP3K20 (mitogen-activated protein kinase kinase kinase 20)
- TGFBR2 (transforming growth factor beta receptor 2)
- TNK2 (tyrosine kinase non receptor 2)
- RIPK2 (receptor interacting serine/threonine kinase 2)
- FGR (FGR proto-oncogene, Src family tyrosine kinase)
- SRC (SRC proto-oncogene, non-receptor tyrosine kinase)
- CLK2 (CDC like kinase 2)
